Virus-Host PPI P-HIPSTer 2020
Organism: Homo sapiens
Source: Enrichr
Each entry lists human proteins that interact, or are predicted to interact, with a virus or viral protein.

YWHAG, YWHAE, YWHAB, YWHAQ, SFN, YWHAZ, YWHAH (Human papillomavirus type 68a E4 protein)
YWHAG, YWHAE, YWHAB, YWHAQ, SFN, YWHAZ, YWHAH (Human papillomavirus type 68b E4 protein (gene: E4))
YWHAG, YWHAE, YWHAB, YWHAQ, SFN, YWHAZ, YWHAH (Human papillomavirus type 69 L1)
SRC, STAT1, BAG3, STAT3, GRB2 (Human papillomavirus type 6b E6 protein (gene: E6))
SRC, STAT1, BAG3, STAT3, ATM, GRB2 (Human papillomavirus type 7 early protein (gene: E6))
YWHAG, YWHAE, YWHAB, YWHAQ, SFN, YWHAZ, YWHAH (Human papillomavirus type 78 probable protein E4 (gene: E4))
RB1, RBL1, RBL2, CCNB1, VARS1, SUMO2, ESR1 (Human papillomavirus type 81 E7 protein (gene: E7))
RB1, SRC, RBL1, RBL2, BAG3, ITGA4, ARHGEF4, GRB2 (Human papillomavirus type 84 putative transforming protein E6 (gene: E6))
YWHAG, YWHAE, YWHAB, YWHAQ, SFN, YWHAZ, YWHAH (Human papillomavirus type 88 major capsid L1 protein)
SRC, STAT1, BAG3, STAT3, GRB2 (Human papillomavirus type 88 E6 protein)
YWHAG, YWHAE, YWHAB, YWHAQ, SFN, YWHAZ, YWHAH (Human papillomavirus type 88 L2 protein)
SRC, STAT1, BAG3, STAT3, GRB2 (Human papillomavirus type 90 putative transforming protein E6 (gene: E6))
YWHAG, YWHAE, YWHAB, YWHAQ, SFN, YWHAZ, YWHAH (Human papillomavirus type 90 putative E4 protein (gene: E4))
YWHAG, YWHAE, YWHAB, YWHAQ, SFN, YWHAZ, YWHAH (Human papillomavirus type 90 putative major capsid protein L1 (gene: L1))
YWHAG, YWHAE, YWHAB, YWHAQ, SFN, YWHAZ, YWHAH (Human papillomavirus type 92 L2)
YWHAG, YWHAE, YWHAB, YWHAQ, SFN, YWHAZ, YWHAH (Human papillomavirus type 96 L2)
YWHAG, YWHAE, YWHAB, YWHAQ, SFN, YWHAZ, YWHAH (Human papillomavirus type 97 L1 protein)
RB1, CTNNB1, GRB2, ELAVL1, TERF2, ESR1 (Human papillomavirus type 97 E1 protein)
YWHAG, SRC, YWHAE, YWHAB, YWHAQ, GRB2, YWHAZ, YWHAH (Human parainfluenza virus 2 matrix protein (gene: M))
MAFF, OR10H3, C4BPA, LIG4, RCOR1 (Human parainfluenza virus 2 fusion protein (gene: F))
YWHAG, YWHAE, YWHAB, YWHAQ, SFN, YWHAZ, YWHAH (Human parainfluenza virus 4a phospho protein (gene: P))
YWHAG, RBL1, YWHAE, YWHAB, YWHAQ, GRB2, YWHAZ, YWHAH (Human parainfluenza virus 4a matrix protein (gene: M))
SRC, STAT1, BAG3, STAT3, TUBB, ATM, GRB2 (Human parechovirus 4 2A)
SRC, STAT1, ITGA4, STAT3, TUBB, FN1, ATM, GRB2 (Human parechovirus 4 Hbox/NC protein)
SRC, STAT1, BAG3, STAT3, ATM, GRB2, B2M, VCAM1 (Human parechovirus 6 2A)
SRC, STAT1, ITGA4, STAT3, EP300, GRB2 (Human rhinovirus A75 3C (P3-C))
APP, YWHAG, YWHAE, YWHAB, YWHAQ, SFN, YWHAZ, YWHAH (Human parvovirus 4 G1 ORF1 (gene: ORF1))
NPM1, YWHAE, CSNK2A1, YWHAQ, BRCA1, GRB2, YWHAZ (Human parvovirus B19 capsid protein 2 (gene: VP2))
YWHAE, CTNNB1, YWHAQ, UBD, CDK2, GRB2, YWHAZ (Human parvovirus B19 non-structural protein NS1 (gene: NS))
NPM1, YWHAE, CSNK2A1, EP300, YWHAQ, BRCA1, GRB2, YWHAZ (Human parvovirus B19 capsid protein 1 (gene: VP1))
NPM1, HSPA5, EP300, CUL1, BRCA1, GRB2 (Human polyomavirus 6 VP1)
YWHAG, YWHAE, YWHAB, YWHAQ, VHL, GRB2, YWHAZ, YWHAH (Human respirovirus 3 matrix potein)
YWHAG, YWHAE, YWHAB, YWHAQ, SFN, YWHAZ, YWHAH (Human respirovirus 3 D protein)
SRC, STAT1, ITGA4, STAT3, EP300, GRB2 (Human rhinovirus A1 3C)
YWHAG, YWHAE, YWHAB, YWHAQ, SFN, YWHAZ, YWHAH (Human rhinovirus A1 2B)
SRC, STAT1, STAT3, ARHGEF4, GRB2 (Human rhinovirus A1 2A)
YWHAG, YWHAE, YWHAB, YWHAQ, SFN, YWHAZ, YWHAH (Human rhinovirus A10 2B)
YWHAG, YWHAE, YWHAB, YWHAQ, SFN, YWHAZ, YWHAH (Human rhinovirus A100 2B)
SRC, STAT1, ITGA4, STAT3, EP300, GRB2 (Human rhinovirus A100 3C)
SRC, STAT1, STAT3, ARHGEF4, ATM, GRB2 (Human rhinovirus A13 2A)
